Organism: Caenorhabditis elegans
Source: WormEnrichr library GO Biological Process AutoRIF Predicted zscore
Set type: genes predicted for the term from their co-expression with genes already linked to it

Genes (200):
eff-1, F23F1.4, F46G10.2, tsp-8, zoo-1, unc-98, F21C10.7, acr-8, hum-6, exc-5, unc-73, pat-2, rpm-1, C30F12.5, ncx-2, egl-19, clc-6, prmn-1, F40F8.4, Y64G10A.7, aexr-1, F10G8.8, set-18, sma-9, sem-4,
unc-68, mlt-2, nlg-1, F35B12.10, tbc-7, best-4, Y34B4A.4, frm-3, sup-37, syg-1, C53A5.13, unc-83, uig-1, ptp-1, mxt-1, ltd-1, T21B6.3, fig-1, ttx-1, F43B10.1, ZC247.2, rig-1, act-4, dig-1, subs-4,
vab-10, lim-9, nhr-14, clec-17, Y87G2A.19, W10C8.4, che-12, lin-18, R05A10.3, atf-4, inpp-1, tmc-2, F35B3.7, unc-82, soc-2, frm-7, T28D6.4, hlb-1, tpa-1, pqn-48, mdl-1, T13H5.1, tag-343, clc-8, lin-59,
T23F2.2, nas-31, sorb-1, bam-2, gst-20, unc-14, F23H11.7, dys-1, nhr-45, dep-1, F14B8.6, bbs-8, lfe-2, ZC455.1, pde-4, unc-49, unc-44, egl-44, shn-1, F25F8.1, oac-46, eri-12, plx-2, lev-1, fln-2,
glt-3, unc-36, inx-5, rsf-1, B0198.3, F13D11.4, unc-53, ifbp-1, F37C4.4, gfrl-1, srlf-32, K09F5.6, T03F1.11, K10D3.4, slo-1, Y57G11C.31, wdr-62, inx-12, islo-1, egl-15, C05D12.1, deb-1, lin-2, Y106G6H.1, cav-2,
unc-105, Y15E3A.4, camt-1, C05C8.7, atgp-1, sup-9, aqp-4, jph-1, dlk-1, stn-2, twk-8, dre-1, K02A6.3, pef-1, ptp-3, Y9C2UA.1, let-805, lpr-2, mrp-1, plc-1, acy-3, gldi-9, F31E3.2, latd-1, F26G1.10,
lntl-1, clec-37, bug-1, F47G3.1, gpa-17, soc-3, hif-1, F14B8.5, ZC190.4, asd-2, F13D2.1, F09B12.3, vab-3, F49C12.6, srb-16, Y55B1BL.1, C14A4.12, ncam-1, K05F1.6, ikb-1, nhl-1, ccch-1, tax-6, hum-4, exc-7,
inx-6, mpz-1, kin-29, feh-1, rrc-1, F32B5.7, cdh-1, D2092.4, lin-17, coel-1, rig-3, nhr-144, F35B12.9, inx-13, aex-3, T28H11.8, blmp-1, tmem-24, F01G10.6, B0361.9, C54E4.4, eps-8, cka-2, lgc-34, tag-278

Set: pharyngeal gland morphogenesis (GO:1905905)
